Transcription factor: ZNF587 (zinc finger protein 587)
Species: Homo sapiens
Database: ChEA3 tissue library, heart
Content: genes co-expressed with the factor in samples of this tissue

Co-expressed genes (300):
ZNF445 MDM4 KANSL1 NCBP3 CHD2 SETD2 RBM28 ZNF318 SLC60A2 ZNF207 DMTF1 TNRC6A ZNF431 ICE2 CEP95 RBM33 NIPBL UBN2 SYNRG TTC17 ANKRD17 TRMT10B GPALPP1 MLLT10 ZNF623
ZNF708 NR2C2 TUT4 ZNF606 ARID2 TCEANC2 ABI2 EMSY CHD6 DICER1 RAD54L2 AGO3 CCNT2 HELB BDP1 PHACTR4 ZNF507 ARHGAP32 CENPC SMAD2 ZNF426 LATS1 ZNF430 ZKSCAN3 NOL9
NUP153 ZNF737 BAZ1B USP8 ZSCAN30 ZNF776 RBM26 TNRC6C SP1 GON4L SENP5 ZNF660 NKTR PIK3C3 RPL32P3 ZNF7 ZNF532 SECISBP2 PRR14L SON DENND11 FOXJ3 MRTFB ICE1 ATXN2
NSD3 ANGEL2 SUDS3 TNKS CHD8 BTBD7 MTPAP MPHOSPH9 SCAF8 GIGYF2 TTC28 GPATCH8 ZNF141 OGT OTUD3 PAXIP1 ZNF621 LUC7L FAM193A TNRC6B ZBTB8B ZNF562 MTRFR HTT ERC1
ZFP62 SPG11 ZNF551 FAM227A CEP43 MEIOC RUFY3 ZNF552 HINFP MBD5 UBXN7 RBSN MSL2 MED28 BMPR1A S100PBP RREB1 PDS5B CYB5R5 BOD1L1 SLX4IP MSH5 XRCC2 DDX6 ZNF236
TJP1 ATAD2B ZSCAN25 OTULIN SSBP2 TAMM41 ATF7IP HIVEP1 JMJD1C CSPP1 MAP3K4 RPRD2 SOCS7 MTOR SEC24B NUP98 U2SURP DDX17 TLK2 AGO1 ZNF268 ZNF26 VEZT ZNF714 ZNF451
ZNF43 ERCC6L2 PRPF8 C8orf44 ZNF33A ZCCHC14 MYSM1 LRRC57 GATAD2B GK5 ZSCAN29 POGK TMED8 ZBTB34 GRK3 DDHD1 ZNF721 ARFGEF1 QSER1 AHCTF1 TP53BP1 ZNF788P KMT2A ZNF557 MED1
PBX1 ZNF549 NUP155 SMYD4 ZNF134 SIN3A RAPGEF6 LRP6 KMT2E WDFY3 MRPL42 ZNF793 MAGI3 ZBTB25 MED17 RANBP2 ZNF37BP ZNF480 TPR RPS20P22 CDKAL1 USP7 KRIT1 ZSCAN12 HACE1
BCAS3 EBLN2 PCDHGB7 RBM12 RP11-274B21.1 DDX55 UBR5 AMER1 ZFYVE9 WDR27 NPHP3 EPC2 RAPGEF2 PDE6A HUWE1 ELF2 IREB2 INTS2 BRAF BPTF PRP4K SENP7 NCBP1 ATP6V0A2 FAM120B
UVSSA WDR35 MLH3 NFYA GPATCH2L TARBP1 UTP20 CCDC30 WAPL PCDHA4 ZNF254 ZNF85 ZNF519 TCF20 STK3 NUFIP2 ZDHHC15 ESCO1 RAB11FIP1P1 TPP2 CBFA2T2 KAT6B NCOA6 SMC5 RUNX1T1
AFF1 ZNF548 IPO9 CRYZL1 ZKSCAN8 WDR19 LINC02210 TCTN1 ALG9 PIK3R4 CDK5RAP2 CNKSR3 ZNF644 MCM8 CEP350 CDK13 WDFY2 SETBP1 POLR2D CFAP221 RUFY2 RTTN PHC3 ZNF462 NAA16
RNF168 RNFT2 CCDC122 CPSF6 ZNF483 CKAP5 LRCH1 PWWP2A INPP4A SPEN RNF38 SIMC1 SPATA6L HEATR6 TMEM192 ZNF669 ZBTB8A FBXW12 MAPKAPK5 LIFR BRD10 TTI1 SPICE1 ZNF852 LIN54
